glomerulonephritis
Homo sapiens, Harmonizome dataset HPO Gene-Disease Associations

A nephritis that causes inflammation of the glomeruli located_in kidney. (Human Disease Ontology, DOID_2921)

Link: http://compbio.charite.de/hpoweb/showterm?id=HP:0000099
Set type: phenotype
Association: gene-phenotype associations by mapping disease genes to disease phenotypes
Measurement: association by data aggregation

Genes (12):
- CFI (complement factor I)
- C3 (complement C3)
- CFHR5 (complement factor H related 5)
- PGM3 (phosphoglucomutase 3)
- C1QB (complement C1q B chain)
- LMX1B (LIM homeobox transcription factor 1 beta)
- C1QA (complement C1q A chain)
- C4A (complement C4A (Chido/Rodgers blood group))
- COL4A3 (collagen type IV alpha 3 chain)
- C1QC (complement C1q C chain)
- CFH (complement factor H)
- PRKCD (protein kinase C delta)
